Organism: Candida parapsilosis CDC317
Source: Gene Ontology annotations
Aspect: cellular component
Evidence codes: IEA electronic annotation

Genes annotated directly: part of, IEA (4):
CPAR2_108940, CPAR2_300710, CPAR2_600230, CPAR2_807850

GO term: TTT Hsp90 cochaperone complex
A Hsp90 cochaperone complex acting as an adapter between Hps90 and its substrates, members of the PIKK kinase family.
Identifier: GO:0110078
Synonyms: Tel2-Tti1-Tti2; TELO2-TTI1-TTI2; Triple T complex; TTT complex
Parent terms: is a protein-containing complex
